# increased tail pigmentation

Organism: Mus musculus (genes given as human orthologs)
Source: Harmonizome dataset MPO Gene-Phenotype Associations
Set type: phenotype
Association: gene-phenotype associations from phenotyping studies of knockout mice
Measurement: association by various assays depending on phenotype

visually detectable excess of pigment present on the tail surface (Mammalian Phenotype Ontology, MP_0011276)

Genes (7):
CBL, GNA11, GNAQ, KRT2, RPL27A, RPS19, TP53

Link: http://www.informatics.jax.org/searches/Phat.cgi?id=MP:0011276
